Gene list: PMC6331584-Table 2.DOCX-0-SLK SLK
Species: Homo sapiens
Database: Enrichr library Rummagene kinases
Study: PMC6331584
Set type: gene sets mined from supplementary tables of open-access papers
Resource: https://rummagene.com/

Genes (102):
- PCDHGA2 (protocadherin gamma subfamily A, 2)
- SMC2 (structural maintenance of chromosomes 2)
- ENPP3 (ectonucleotide pyrophosphatase/phosphodiesterase 3)
- RPS6KB2 (ribosomal protein S6 kinase B2)
- ZNF609 (zinc finger protein 609)
- PCDHGA6 (protocadherin gamma subfamily A, 6)
- PCDHGA3 (protocadherin gamma subfamily A, 3)
- PTPN23 (protein tyrosine phosphatase non-receptor type 23)
- C3 (complement C3)
- PCDHGA9 (protocadherin gamma subfamily A, 9)
- ZC3H12A (zinc finger CCCH-type containing 12A)
- SMC6 (structural maintenance of chromosomes 6)
- RNF43 (ring finger protein 43)
- NOP58 (NOP58 ribonucleoprotein)
- BRAF (B-Raf proto-oncogene, serine/threonine kinase)
- TRPM6 (transient receptor potential cation channel subfamily M member 6)
- NBAS (NBAS subunit of NRZ tethering complex)
- ATP2C1 (ATPase secretory pathway Ca2+ transporting 1)
- PTPRCAP (protein tyrosine phosphatase receptor type C associated protein)
- PLEKHG4 (pleckstrin homology and RhoGEF domain containing G4)
- EDRF1 (erythroid differentiation regulatory factor 1)
- ASPH (aspartate beta-hydroxylase)
- NCAN (neurocan)
- SGPL1 (sphingosine-1-phosphate lyase 1)
- PCDHGA7 (protocadherin gamma subfamily A, 7)
- FASTKD2 (FASTK mitochondrial RNA regulator 2)
- DDX39A (DExD-box helicase 39A)
- KIF9 (kinesin family member 9)
- AP1G1 (adaptor related protein complex 1 subunit gamma 1)
- CAMSAP3 (calmodulin regulated spectrin associated protein family member 3)
- NAPEPLD (N-acyl phosphatidylethanolamine phospholipase D)
- PLEKHA5 (pleckstrin homology domain containing A5)
- EVI5 (ecotropic viral integration site 5)
- JMJD7-PLA2G4B (JMJD7-PLA2G4B readthrough)
- EYA2 (EYA transcriptional coactivator and phosphatase 2)
- SPECC1 (sperm antigen with calponin homology and coiled-coil domains 1)
- DNAH8 (dynein axonemal heavy chain 8)
- P2RY12 (purinergic receptor P2Y12)
- APPL1 (adaptor protein, phosphotyrosine interacting with PH domain and leucine zipper 1)
- MIS18BP1 (MIS18 binding protein 1)
- NPAT (nuclear protein, coactivator of histone transcription)
- SRPK2 (SRSF protein kinase 2)
- CPT1C (carnitine palmitoyltransferase 1C)
- JAK2 (Janus kinase 2)
- SART3 (spliceosome associated factor 3, U4/U6 recycling protein)
- PLA2G4B (phospholipase A2 group IVB)
- PCNT (pericentrin)
- CP (ceruloplasmin)
- SPTB (spectrin beta, erythrocytic)
- RACGAP1 (Rac GTPase activating protein 1)
- ABCA4 (ATP binding cassette subfamily A member 4)
- STK38L (serine/threonine kinase 38 like)
- YME1L1 (YME1 like 1 ATPase)
- ZZEF1 (zinc finger ZZ-type and EF-hand domain containing 1)
- NEMF (nuclear export mediator factor)
- USP42 (ubiquitin specific peptidase 42)
- KMT2B (lysine methyltransferase 2B)
- ZMYM6 (zinc finger MYM-type containing 6)
- ASS1 (argininosuccinate synthase 1)
- CORO1B (coronin 1B)
- LRBA (LPS responsive beige-like anchor protein)
- NUP160 (nucleoporin 160)
- PPM1G (protein phosphatase, Mg2+/Mn2+ dependent 1G)
- BCOR (BCL6 corepressor)
- RIF1 (replication timing regulatory factor 1)
- DCBLD2 (discoidin, CUB and LCCL domain containing 2)
- ARHGEF11 (Rho guanine nucleotide exchange factor 11)
- TVP23A (trans-golgi network vesicle protein 23 homolog A)
- NOC4L (nucleolar complex associated 4 homolog)
- KIF5B (kinesin family member 5B)
- DENND1B (DENN domain containing 1B)
- NR2C1 (nuclear receptor subfamily 2 group C member 1)
- ERI3 (ERI1 exoribonuclease family member 3)
- ZW10 (zw10 kinetochore protein)
- CEP350 (centrosomal protein 350)
- EIF5B (eukaryotic translation initiation factor 5B)
- CNOT1 (CCR4-NOT transcription complex subunit 1)
- UBR4 (ubiquitin protein ligase E3 component n-recognin 4)
- ARID1B (AT-rich interaction domain 1B)
- OPA1 (OPA1 mitochondrial dynamin like GTPase)
- UBA6 (ubiquitin like modifier activating enzyme 6)
- PCDHGA5 (protocadherin gamma subfamily A, 5)
- NCOA2 (nuclear receptor coactivator 2)
- DENND2A (DENN domain containing 2A)
- STRADA (STE20 related adaptor alpha)
- DOCK8 (dedicator of cytokinesis 8)
- PCDHGB8P (protocadherin gamma subfamily B, 8 pseudogene)
- ZFC3H1 (zinc finger C3H1-type containing)
- GUCY2C (guanylate cyclase 2C)
- COL4A6 (collagen type IV alpha 6 chain)
- KCNT1 (potassium sodium-activated channel subfamily T member 1)
- EP300 (EP300 lysine acetyltransferase)
- HIF1A (hypoxia inducible factor 1 subunit alpha)
- XRN1 (5'-3' exoribonuclease 1)
- LMAN1 (lectin, mannose binding 1)
- DOP1A (DOP1 leucine zipper like protein A)
- EFNB3 (ephrin B3)
- KDM5B (lysine demethylase 5B)
- CCDC88A (coiled-coil and HOOK domain protein 88A)
- RPGRIP1L (RPGRIP1 like)
- KATNIP (katanin interacting protein)
- PCDHGB4 (protocadherin gamma subfamily B, 4)
